regulation of actin filament polymerization
Xenopus laevis, Gene Ontology annotations

Any process that modulates the frequency, rate or extent of the assembly of actin filaments by the addition of actin monomers to a filament.

Identifier: GO:0030833
Synonyms: regulation of actin polymerization
Parent terms: is a regulation of actin polymerization or depolymerization; is a regulation of protein polymerization
Regulates: regulates actin filament polymerization
Child terms with annotated genes: negative regulation of actin filament polymerization (40); positive regulation of actin filament polymerization (4)
Aspect: biological process
Evidence codes: IEA electronic annotation; ISS sequence or structural similarity

Genes annotated directly (1):
- abitram.S (actin binding transcription modulator S homeolog): acts upstream of or within, ISS

Genes annotated directly: acts upstream of or within, IEA (13):
- arpc5.L (actin related protein 2/3 complex subunit 5 L homeolog)
- arpc5l.L (actin related protein 2/3 complex subunit 5-like L homeolog)
- arpc5l.S (actin related protein 2/3 complex subunit 5-like S homeolog)
- baiap2l1.L (BAI1 associated protein 2 like 1 L homeolog)
- baiap2l1.S (BAI1 associated protein 2 like 1 S homeolog)
- cyfip1.L (cytoplasmic FMR1 interacting protein 1 L homeolog)
- cyfip2.S (cytoplasmic FMR1 interacting protein 2 S homeolog)
- cyria.L (CYFIP related Rac1 interactor A L homeolog)
- cyria.S (CYFIP related Rac1 interactor A S homeolog)
- cyrib.L (CYFIP related Rac1 interactor B L homeolog)
- fchsd1.S (FCH and double SH3 domains 1 S homeolog)
- pfn2.L (profilin 2 L homeolog)
- XB5901009.L (uncharacterized XB5901009 L homeolog)

Further genes annotated to more specific terms (44):
ssh3.L lmod3.L sptbn2.L lmod3.S nck2.L ssh2.L kank1.L kank3.S lmod2.L ssh1.L gsn.L hip1r.S twf2.S tmod4.S twf1.S nck1.L tmod1.L sptbn1.L twf1.L capza1.L kank2.S nck2.S capzb.L nck1.S sptb.L
capza2.S sptbn4.L tmod4.L twf2.L kank1.S kank4.L tmod2.L lmod1.S capzb.S capza2.L hip1r.L gsn.S lmod2.S kank2.L tmod3.S tmod3.L kank4.S kank3.L hip1.S
